Transcription factor: E2F3 (E2F transcription factor 3)
Species: Homo sapiens
Database: ChEA3 tissue library, all tissues
Content: genes co-expressed with the factor in samples of this tissue

Co-expressed genes (300):
CSTF2T, SMIM10, KPNB1, CDC25A, SUZ12, MCM4, RCC2, NUP153, RFWD3, PARP1, MDN1, SERBP1, PAICS, MCM2, LMNB1, UBP1, NCAPG2, HNRNPD, NUP205, SYNCRIP, HNRNPA3, DHFR, SACM1L, CDCA5, NCAPD3,
RADX, ZBTB34, CHAF1A, SMARCC1, ZNF844, HCFC1, MCM3, DDX21, SSRP1, ILF3, HNRNPU, RCC1, PTBP1, MCM7, MKI67, TICRR, DEK, KHSRP, MCM10, PA2G4, TCOF1, SFPQ, G3BP1, CDC6, EIF3A,
GATAD2A, NUFIP2, HASPIN, RRP1B, FANCI, TIMELESS, PRKDC, SLC16A1, SRSF1, NPM1, ETF1, CNOT1, HEATR1, POLE, CAD, DHX9, HNRNPF, ISL2, TAF5L, IPO5, STAT5B, KHDRBS1, PPP4R2, SMC1A, HNRNPA1,
STK26, ANP32B, TPX2, PPP1CC, FBXO5, EXO1, CDC45, HIRA, SEPHS1, CCNA2, PBX2, DKC1, UBA2, CDCA7, WDHD1, ARHGAP11A, MCM5, HNRNPA2B1, NDC1, NSD1, U2AF2, YBX1, CT476828.20, PABPC1, IGF2BP1,
MCM6, HNRNPL, JARID2, URB2, POLR3G, TOPBP1, SMC4, DDX54, TRIM28, USP12, MTPN, HDGF, TFAM, EIF3B, BCOR, POLA1, ORC1, SF3A1, BLM, CHST11, TPR, NCAPG, HNRNPAB, TMPO, CLSPN,
NASP, EEF1A1, XRCC5, ZWINT, UBTF, RFC3, LMNB2, KIFC1, LBR, RANBP1, SP1, NEMP1, SPAG5, SSB, RAD18, TFDP1, LARP1, IPO7, RBM15B, INCENP, BRD2, DIAPH1, CCDC59, USP7, SRPK1,
RAD54L, RFC4, CENPU, ANKRD42, DEPDC1, NOLC1, XPO1, NUP210, FEN1, PRPS1, DUX4L26, ANP32A, TARS1, MDC1, POLD1, NCAPH, HSPD1, EZH2, FUS, HNRNPUL1, NCAPD2, UBE2E1, DAZAP1, TAF15, CENPO,
CDCA7L, BAZ1A, TRMT61B, GTF3C4, NAA50, CBL, GGCT, RPL10A, SPINDOC, CBX2, BUB1B, PCNA, CCT5, MAML1, RPL14, ACIN1, MYBL2, ZNF367, MASTL, HNRNPM, IARS1, XPO5, OXSR1, KDM3B, RCOR1,
CTPS1, RUMY4, SMARCD1, DDX11, SKA3, GMNN, ATAD2, USP44, UBN1, AHCY, SENP3, CHD4, BUB1, ZNF281, FBL, TRIM25, ESPL1, NOP14, ZIC5, LAPTM4B, NUCKS1, MIS18A, CPSF7, RPF2, TACC3,
TOP1MT, RBPMS2, MAD2L1, VARS1, XPOT, ICE1, L1TD1, RBM12, PDCD11, GAR1, IGF2BP3, PPIF, PSAT1, GINS1, DTL, TAF4B, GCN1, DCAF15, CHML, NONO, PRR14L, MZT1, POM121, SRSF2, TRIM71,
NUP62, GART, CTBP2, ENTR1, AHCTF1, ILF2, DIDO1, PRRC2A, TCF3, SUV39H1, PYCR2, HAUS6, NAP1L1, TWNK, RPL12, HNRNPA0, TRRAP, U2SURP, BAZ1B, NUP50, VRTN, B4GALT5, KIF20B, LIN28A, KIF2C,
UNG, DSCC1, PARPBP, TERF1, TP53BP2, PMAIP1, ATAD5, PPP4R3A, EIF1AX, SUPT16H, N4BP1, TSR1, PPAT, LYN, ZMYND19, PFAS, PRDX6, DDX18, LATS1, WDR5, RAN, AC097711.1, PLK4, SLC6A6, CBX3
